PMC8438179-DataSheet2.xlsx-WFA Down NeuroCoV Vs IIH DCMeta-Unnamed 1
Homo sapiens, Enrichr library Rummagene signatures

Study: PMC8438179
Set type: gene sets mined from supplementary tables of open-access papers
Resource: https://rummagene.com/

Labelled down (108):
- CMPK1 (cytidine/uridine monophosphate kinase 1)
- GOLGA3 (golgin A3)
- EIF1AX (eukaryotic translation initiation factor 1A X-linked)
- VEZF1 (vascular endothelial zinc finger 1)
- MTDH (metadherin)
- SPAG9 (sperm associated antigen 9)
- NBN (nibrin)
- XPO1 (exportin 1)
- BRD4 (bromodomain containing 4)
- UFL1 (UFM1 specific ligase 1)
- AKAP11 (A-kinase anchoring protein 11)
- TASOR2 (transcription activation suppressor family member 2)
- DMXL1 (Dmx like 1)
- RAB11FIP1 (RAB11 family interacting protein 1)
- SIAH2 (siah E3 ubiquitin protein ligase 2)
- TBC1D5 (TBC1 domain family member 5)
- LPGAT1 (lysophosphatidylglycerol acyltransferase 1)
- SERP1 (stress associated endoplasmic reticulum protein 1)
- LPIN2 (lipin 2)
- PUM1 (pumilio RNA binding family member 1)
- MYCBP2 (MYC binding protein 2)
- SP3 (Sp3 transcription factor)
- TMBIM6 (transmembrane BAX inhibitor motif containing 6)
- RIOK3 (RIO kinase 3)
- SACS (sacsin molecular chaperone)
- RANBP2 (RAN binding protein 2)
- RGS2 (regulator of G protein signaling 2)
- RCOR1 (REST corepressor 1)
- PSIP1 (PC4 and SRSF1 interacting protein 1)
- DDX3Y (DEAD-box helicase 3 Y-linked)
- CCDC47 (coiled-coil domain containing 47)
- SET (SET nuclear proto-oncogene)
- TRAK2 (trafficking kinesin protein 2)
- SETSIP (SET like protein)
- PIK3R1 (phosphoinositide-3-kinase regulatory subunit 1)
- MED13 (mediator complex subunit 13)
- SFPQ (splicing factor proline and glutamine rich)
- HMGCR (3-hydroxy-3-methylglutaryl-CoA reductase)
- NEK7 (NIMA related kinase 7)
- NRIP1 (nuclear receptor interacting protein 1)
- CAB39 (calcium binding protein 39)
- CLINT1 (clathrin interactor 1)
- SLK (STE20 like kinase)
- GAPVD1 (GTPase activating protein and VPS9 domains 1)
- KIDINS220 (kinase D interacting substrate 220)
- HLTF (helicase like transcription factor)
- ACTN4 (actinin alpha 4)
- SHOC2 (SHOC2 leucine rich repeat scaffold protein)
- ZBTB11 (zinc finger and BTB domain containing 11)
- LARP4 (La ribonucleoprotein 4)
- EIF4G2 (eukaryotic translation initiation factor 4 gamma 2)
- NSF (N-ethylmaleimide sensitive factor, vesicle fusing ATPase)
- C3 (complement C3)
- USP7 (ubiquitin specific peptidase 7)
- YTHDC2 (YTH N6-methyladenosine RNA binding protein C2)
- RAB22A (RAB22A, member RAS oncogene family)
- SORL1 (sortilin related receptor 1)
- MBNL1 (muscleblind like splicing regulator 1)
- ROCK1 (Rho associated coiled-coil containing protein kinase 1)
- PRKDC (protein kinase, DNA-activated, catalytic subunit)
- AP2B1 (adaptor related protein complex 2 subunit beta 1)
- LTN1 (listerin E3 ubiquitin protein ligase 1)
- USP34 (ubiquitin specific peptidase 34)
- KRAS (KRas proto-oncogene, GTPase)
- TBL1X (transducin beta like 1 X-linked)
- U2SURP (U2 snRNP associated SURP domain containing)
- TOMM20 (translocase of outer mitochondrial membrane 20)
- ACBD3 (acyl-CoA binding domain containing 3)
- ALCAM (activated leukocyte cell adhesion molecule)
- HMOX1 (heme oxygenase 1)
- LBR (lamin B receptor)
- OSBPL8 (oxysterol binding protein like 8)
- DDX3X (DEAD-box helicase 3 X-linked)
- LMO2 (LIM domain only 2)
- ADAR (adenosine deaminase RNA specific)
- SETD2 (SET domain containing 2, histone lysine methyltransferase)
- TMPO (thymopoietin)
- SUZ12 (SUZ12 polycomb repressive complex 2 subunit)
- MLEC (malectin)
- REEP5 (receptor accessory protein 5)
- SLC30A1 (solute carrier family 30 member 1)
- PRKAR2B (protein kinase cAMP-dependent type II regulatory subunit beta)
- MAN1A1 (mannosidase alpha class 1A member 1)
- MACF1 (microtubule actin crosslinking factor 1)
- CLTC (clathrin heavy chain)
- PKN2 (protein kinase N2)
- YY1 (YY1 transcription factor)
- EIF4G3 (eukaryotic translation initiation factor 4 gamma 3)
- TOP2B (DNA topoisomerase II beta)
- TBL1Y (transducin beta like 1 Y-linked)
- TWF1 (twinfilin actin binding protein 1)
- PUM2 (pumilio RNA binding family member 2)
- ACAP2 (ArfGAP with coiled-coil, ankyrin repeat and PH domains 2)
- PPP1R12A (protein phosphatase 1 regulatory subunit 12A)
- EIF1AY (eukaryotic translation initiation factor 1A Y-linked)
- GOLGB1 (golgin B1)
- RECQL (RecQ like helicase)
- DCP2 (decapping mRNA 2)
- ASCC3 (activating signal cointegrator 1 complex subunit 3)
- TASOR (transcription activation suppressor)
- NAP1L1 (nucleosome assembly protein 1 like 1)
- CHPT1 (choline phosphotransferase 1)
- ARFGEF1 (ARF guanine nucleotide exchange factor 1)
- RYBP (RING1 and YY1 binding protein)
- GOLGA4 (golgin A4)
- SRP72 (signal recognition particle 72)
- PPIP5K2 (diphosphoinositol pentakisphosphate kinase 2)
- TMF1 (TATA element modulatory factor 1)
